# SPATA5L1

Organism: Homo sapiens
Source: Enrichr library BioPlex 2017
Set type: proteins that physically interact with the named protein or belong to its complex
Resource: http://bioplex.hms.harvard.edu/

Genes (13):
- IFT81 (intraflagellar transport 81)
- TMEM25 (transmembrane protein 25)
- HSPA8 (heat shock protein family A (Hsp70) member 8)
- MTR (5-methyltetrahydrofolate-homocysteine methyltransferase)
- RIPK4 (receptor interacting serine/threonine kinase 4)
- AIRIM (AFG2 interacting ribosome maturation factor)
- HSPA1A (heat shock protein family A (Hsp70) member 1A)
- MRPL4 (mitochondrial ribosomal protein L4)
- CINP (cyclin dependent kinase 2 interacting protein)
- FAS (Fas cell surface death receptor)
- DKKL1 (dickkopf like acrosomal protein 1)
- FMN2 (formin 2)
- AFG2A (AAA ATPase AFG2A)
